negative regulation of extracellular matrix assembly
Rattus norvegicus, Gene Ontology annotations

Any process that stops, prevents or reduces the frequency, rate or extent of extracellular matrix assembly.

Identifier: GO:1901202
Synonyms: down regulation of extracellular matrix assembly; down-regulation of extracellular matrix assembly; downregulation of extracellular matrix assembly
Parent terms: is a regulation of extracellular matrix assembly; is a negative regulation of extracellular matrix organization
Regulates: negatively regulates extracellular matrix assembly
Aspect: biological process
Evidence codes: IEA electronic annotation; ISO sequence orthology

Genes annotated directly (5):
- Antxr1 (ANTXR cell adhesion molecule 1): acts upstream of or within, ISO
- Pparg (peroxisome proliferator-activated receptor gamma): involved in, ISO
- Tgfbr3 (transforming growth factor beta receptor 3): involved in, IEA; ISO
- Mir18a (microRNA 18a): involved in, ISO
- Mir145 (microRNA 145): acts upstream of, ISO | involved in, ISO

Genes annotated directly: acts upstream of, ISO (8):
Mir19a, Mir19b1, Mir19b2, Mir27b, Mir9-1, Mir9-2, Mir9-3, Mir98
